Organism: Caenorhabditis elegans
Source: WormBase anatomy annotations

Genes expressed here (49):
- cam-1 (Tyrosine-protein kinase receptor cam-1): WBPaper00003851
- ocr-2 (Ion transport domain-containing protein): WBPaper00060815
- che-2 (WD_REPEATS_REGION domain-containing protein): enriched, WBPaper00061340 | uncertain, WBPaper00003761
- unc-62 (Homeobox protein unc-62): WBPaper00060123 | enriched, WBPaper00061340
- octr-1 (G-protein coupled receptors family 1 profile domain-containing protein): WBPaper00031303
- srb-16 (Serpentine receptor class beta-16): WBPaper00051449 | uncertain, WBPaper00053510
- ilys-5 (lysozyme): uncertain, WBPaper00049981
- exc-7 (RRM domain-containing protein): WBPaper00058767
- frpr-7 (G-protein coupled receptors family 1 profile domain-containing protein): WBPaper00055565
- npr-6 (G-protein coupled receptors family 1 profile domain-containing protein): WBPaper00055565
- efhc-1 (DM10 domain-containing protein): WBPaper00056339 | enriched, WBPaper00061340
- hlh-13 (Helix-loop-helix protein 13): WBPaper00045920; WBPaper00045923 | enriched, WBPaper00061340
- pdf-1 (Pigment dispersing factor homolog pdf-1): WBPaper00035124; WBPaper00060815
- snf-3 (Sodium- and chloride-dependent betaine transporter): WBPaper00044443
- egl-36 (Potassium voltage-gated channel protein egl-36): WBPaper00002851
- ida-1 (Receptor-type tyrosine-protein phosphatase-like ida-1): WBPaper00004433 | enriched, WBPaper00061340
- ceh-40 (Homeobox protein ceh-40): WBPaper00042519
- dat-1 (Sodium-dependent dopamine transporter): WBPaper00004653; WBPaper00026637; WBPaper00031346; 2 more | enriched, WBPaper00061340
- gpa-18 (G Protein, Alpha subunit): WBPaper00060815
- unc-103 (Cyclic nucleotide-binding domain-containing protein;Potassium voltage-gated channel unc-103): WBPaper00005799
- daf-7 (Dauer larva development regulatory growth factor daf-7): WBPaper00045859
- dop-2 (Dopamine receptor 2): WBPaper00006021
- cat-2 (Biopterin-dependent aromatic amino acid hydroxylase family profile domain-containing protein;Tyrosine 3-monooxygenase): WBPaper00003844; WBPaper00006021 | enriched, WBPaper00061340
- nlg-1 (Carboxylesterase type B domain-containing protein;Neuroligin-1): WBPaper00055922
- exp-1 (Gamma-aminobutyric acid receptor exp-1): WBPaper00006173
- atat-2 (Alpha-tubulin N-acetyltransferase 2): WBPaper00037771
- mapk-15 (Mitogen-activated protein kinase 15): WBPaper00051560; WBPaper00052965; WBPaper00053550 | enriched, WBPaper00061340
- ceh-20 (Homeobox protein ceh-20): WBPaper00042519; WBPaper00060123
- tba-9 (Tubulin alpha chain): WBPaper00036195 | enriched, WBPaper00061340
- unc-9 (Innexin;Innexin unc-9): WBPaper00034741
- bas-1 (Aromatic-L-amino-acid decarboxylase): WBPaper00024422; WBPaper00060815 | enriched, WBPaper00061340
- che-3 (Cytoplasmic dynein 2 heavy chain 1): WBPaper00004136 | enriched, WBPaper00061340
- dyf-11 (TRAF3-interacting protein 1): WBPaper00031483 | enriched, WBPaper00061340
- tsp-17 (Tetraspanin-17): WBPaper00046082
- egl-43 (Zinc finger protein egl-43): WBPaper00003422 | enriched, WBPaper00061340
- sulp-2 (STAS domain-containing protein): WBPaper00025075
- trp-4 (Ion transport domain-containing protein): WBPaper00060815 | enriched, WBPaper00061340
- tyra-3 (G-protein coupled receptors family 1 profile domain-containing protein): WBPaper00031303
- osm-6 (Intraflagellar transport protein 52 C-terminal domain-containing protein): WBPaper00002980 | enriched, WBPaper00061340
- cat-1 (Major facilitator superfamily (MFS) profile domain-containing protein): WBPaper00003348 | enriched, WBPaper00061340
- lin-41 (Protein lin-41): WBPaper00061922
- asic-1 (Degenerin-like protein asic-1): WBPaper00032385; WBPaper00064563 | enriched, WBPaper00061340
- ncr-1 (NPC intracellular cholesterol transporter 1 homolog 1): WBPaper00024550
- mir-124 (ncRNA): WBPaper00035973
- inx-7 (Innexin;Innexin-7): WBPaper00034741
- acr-16 (Acetylcholine receptor subunit alpha-type acr-16): uncertain, WBPaper00028761
- che-7 (Innexin): WBPaper00034741
- gpa-14 (Guanine nucleotide-binding protein alpha-14 subunit): WBPaper00003465
- sri-18 (Serpentine Receptor, class T): WBPaper00053510

Genes expressed here: WBPaper00060123 (15):
- ceh-100 (Homeobox domain-containing protein)
- ceh-21 (Homeobox protein ceh-21)
- ceh-30 (Homeobox protein ceh-30)
- ceh-38 (Homeobox protein ceh-38;One cut domain family member)
- ceh-39 (Homeobox protein ceh-39)
- ceh-41 (Homeobox domain-containing protein)
- ceh-43 (Homeobox domain-containing protein;Homeobox protein ceh-43)
- ceh-44 (Homeobox protein cut-like ceh-44)
- ceh-48 (One cut domain family member)
- ceh-58 (Homeobox domain-containing protein)
- ceh-74 (Homeobox domain-containing protein)
- ceh-82 (Homeobox domain-containing protein)
- ceh-88 (Homeobox domain-containing protein)
- ceh-89 (Homeodomain-only protein)
- zfh-2 (Zinc Finger and Homeobox;Zinc finger homeobox protein 4;Zinc finger protein)

Genes expressed here: enriched, WBPaper00061340 (283):
AH9.6, aqp-12, arl-13, arl-3, arrd-23, asp-4, ast-1, B0222.15, bbs-1, bbs-2, bbs-4, bbs-5, bbs-8, bbs-9, best-22, bug-1, C01G5.25, C02B10.3, C04A11.2, C04B4.4, C05D9.4, C06C3.3, C09H10.9, C13F10.1, C17E4.1,
C18E3.3, C25B8.8, C26G2.2, C27A2.8, C27B7.9, C28C12.1, C29H12.6, C31H5.5, C33A12.4, C35D10.12, C35D6.3, C35E7.11, C35E7.2, C43H6.6, C46H11.10, C47E8.11, cah-5, calf-1, cank-26, ccdc-149, ccep-290, ccz-1, ceh-13, ceh-14, ceph-41,
cfh-1, che-10, che-11, che-13, cla-1, cls-1, cnx-1, coel-1, col-144, col-68, cutl-15, cutl-24, cutl-6, daf-10, daf-19, dct-12, del-2, del-3, djr-1.2, dma-1, dod-19, dyf-1, dyf-13, dyf-17, dyf-18,
dyf-19, dyf-2, dyf-3, dyf-5, dyf-6, dyf-7, dylt-2, dzpr-1, EGAP2.2, egl-13, egl-21, egl-23, egl-38, eva-1, F01E11.3, F07B10.4, F08G12.5, F09E10.1, F09E10.7, F13E9.11, F15G9.1, F17E9.16, F18A11.5, F23C8.7, F26A1.4,
F26F12.2, F29A7.8, F32B4.5, F39B2.3, F39H12.3, F41E7.9, F44E2.10, F47G4.5, F48E3.9, F49C5.7, F53B1.3, F53G12.4, F54B3.4, F54E4.3, F55G1.15, F55G11.2, F56F10.2, F58E2.5, F58H1.5, F58H7.1, F59B10.2, F59F3.6, famh-161, fat-1, fbxa-107,
fbxb-69, flp-21, flp-33, flp-5, fmi-1, fmil-1, gasr-8, gly-12, gpc-2, grd-12, H01G02.3, H10D18.1, hil-7, hot-4, ift-139, ift-20, ift-74, ift-81, ifta-1, ifta-2, ilys-4, jbts-14, jnk-1, K01A12.4, K01A2.10,
K07C11.10, K08A2.2, K11H12.7, klp-7, kola-3, lgc-12, lgc-20, lgc-41, lin-31, lntl-1, lon-2, lron-3, M01D1.12, mab-21, madf-5, magu-3, maph-9, marc-4, max-1, mbr-1, mcp-1, mgl-1, mks-1, mks-2, mks-3,
mks-5, mks-6, mksr-1, mksr-2, mltn-2, msa-1, nas-13, nlp-10, nlp-56, nlr-1, nphp-1, nphp-4, nssp-16, nssp-56, nssp-65, nssp-73, nssp-82, nssp-91, osm-1, osm-12, osm-5, pag-3, pals-8, pct-1, pghm-1,
pgp-11, pgp-4, pie-1, pmp-3, prg-2, ptl-1, ptrg-1, R01H2.8, R07E5.17, R11G1.1, R12B2.8, rab-28, rga-6, ric-4, rig-5, rimb-1, rip-1, rpi-2, rund-1, sbt-1, scpl-1, sdz-26, ser-6, shk-1, srsx-16,
srsx-30, svop-1, syd-1, T01D3.3, T02G5.3, T04A6.1, T05F1.2, T07D4.2, T10B5.4, T16G1.18, talp-3, tbb-4, tbx-2, tctn-1, tmem-107, tmem-17, tmem-218, tmem-231, tmyb-1, tor-2, tppp-1, ttbk-8.2, twk-3, twnk-1, ugt-50,
unc-18, unc-53, unc-86, vab-7, vhp-1, viro-2, W03G11.4, wdr-31, wdr-60, xbx-1, xbx-4, Y102A11A.9, Y106G6G.2, Y113G7B.11, Y17D7B.10, Y22D7AL.4, Y37D8A.3, Y47H10A.2, Y49E10.16, Y50C1A.2, Y51H7C.3, Y54E10BL.3, Y54G2A.26, Y57A10C.9, Y57G11B.6,
Y67A10A.7, Y97E10AL.1, ZC13.2, zchc-1A, zig-8, ZK287.1, ZK813.5, ZK867.2

Structure: ADER
Anterior deirid, sensory neuron, dopaminergic
Identifier: WBbt:0004007
Parent terms: is a ADE; is a head neuron; is a embryonic cell
